Organism: Homo sapiens
Source: DisGeNET, all sources
Class: Pathologic Function

Score 0.1 to 0.3 (48):
- AEBP1 (AE binding protein 1)
- ATP7A (ATPase copper transporting alpha)
- BRAF (B-Raf proto-oncogene, serine/threonine kinase)
- COL3A1 (collagen type III alpha 1 chain)
- ELN (elastin)
- EXT1 (exostosin glycosyltransferase 1)
- EZH2 (enhancer of zeste 2 polycomb repressive complex 2 subunit)
- FGFR3 (fibroblast growth factor receptor 3)
- FOXC1 (forkhead box C1)
- GGCX (gamma-glutamyl carboxylase)
- GPX4 (glutathione peroxidase 4)
- GTF2I (general transcription factor IIi)
- HPGD (15-hydroxyprostaglandin dehydrogenase)
- HRAS (HRas proto-oncogene, GTPase)
- KRAS (KRas proto-oncogene, GTPase)
- LIMK1 (LIM domain kinase 1)
- PITX2 (paired like homeodomain 2)
- MAP2K1 (mitogen-activated protein kinase kinase 1)
- MAP2K2 (mitogen-activated protein kinase kinase 2)
- PYCR1 (pyrroline-5-carboxylate reductase 1)
- ALDH18A1 (aldehyde dehydrogenase 18 family member A1)
- RFC2 (replication factor C subunit 2)
- RPS6KA3 (ribosomal protein S6 kinase A3)
- SLC6A8 (solute carrier family 6 member 8)
- TRPS1 (transcriptional repressor GATA binding 1)
- CLIP2 (CAP-Gly domain containing linker protein 2)
- NAA10 (N-alpha-acetyltransferase 10, NatA catalytic subunit)
- EED (embryonic ectoderm development)
- BAZ1B (bromodomain adjacent to zinc finger domain 1B)
- ADAMTS2 (ADAM metallopeptidase with thrombospondin type 1 motif 2)
- GTF2IRD1 (GTF2I repeat domain containing 1)
- PTDSS1 (phosphatidylserine synthase 1)
- ZEB2 (zinc finger E-box binding homeobox 2)
- CD96 (CD96 molecule)
- FBLN5 (fibulin 5)
- SUZ12 (SUZ12 polycomb repressive complex 2 subunit)
- ATP6V0A2 (ATPase H+ transporting V0 subunit a2)
- FGF20 (fibroblast growth factor 20)
- TBL2 (transducin beta like 2)
- SLC25A24 (solute carrier family 25 member 24)
- EFEMP2 (EGF-like fibulin extracellular matrix protein 2)
- RIN2 (Ras and Rab interactor 2)
- NDUFB11 (NADH:ubiquinone oxidoreductase subunit B11)
- NSD1 (nuclear receptor binding SET domain protein 1)
- SLC2A10 (solute carrier family 2 member 10)
- ANTXR1 (ANTXR cell adhesion molecule 1)
- GORAB (golgin, RAB6 interacting)
- TWIST2 (twist family bHLH transcription factor 2)

Disease: Redundant skin
UMLS: C0581342
